microRNA set: CCDC85C
Species: Homo sapiens
Database: miEAA, miRTarBase mature

microRNAs (19):
- hsa-miR-6749-3p
- hsa-miR-3119
- hsa-miR-6754-5p
- hsa-miR-6760-5p
- hsa-miR-6792-3p
- hsa-miR-1238-3p
- hsa-miR-135a-5p
- hsa-miR-4685-5p
- hsa-miR-135b-5p
- hsa-miR-670-3p
- hsa-miR-6837-5p
- hsa-miR-5195-3p
- hsa-miR-4441
- hsa-miR-432-3p
- hsa-miR-7113-5p
- hsa-miR-4270
- hsa-miR-145-5p
- hsa-miR-4691-5p
- hsa-miR-1193
